# GO0035308 negative regulation of protein dephosphorylation

Organism: Homo sapiens
Source: miEAA, miRWalk GO mature

microRNAs (17):
- hsa-let-7b-5p
- hsa-let-7e-5p
- hsa-miR-100-5p
- hsa-miR-1301-3p
- hsa-miR-149-5p
- hsa-miR-186-5p
- hsa-miR-221-3p
- hsa-miR-26a-5p
- hsa-miR-30a-3p
- hsa-miR-30a-5p
- hsa-miR-30e-3p
- hsa-miR-320a-3p
- hsa-miR-326
- hsa-miR-378a-5p
- hsa-miR-484
- hsa-miR-877-3p
- hsa-miR-92b-3p
